Organism: Mus musculus
Source: miEAA, GO Annotations indirect mature

microRNAs (14):
- mmu-miR-10a-5p
- mmu-miR-10b-5p
- mmu-miR-1195
- mmu-miR-124-3p
- mmu-miR-15a-5p
- mmu-miR-3082-5p
- mmu-miR-3089-5p
- mmu-miR-339-5p
- mmu-miR-340-5p
- mmu-miR-34b-5p
- mmu-miR-665-3p
- mmu-miR-706
- mmu-miR-804
- mmu-miR-9-5p

microRNA set: checkpoint clamp complex (GO:0030896)
